GO term: negative regulation of reactive oxygen species metabolic process
Species: Macaca mulatta
Database: Gene Ontology annotations
Description: Any process that stops, prevents or reduces the frequency, rate or extent of reactive oxygen species metabolic process.
Identifier: GO:2000378
Synonyms: negative regulation of reactive oxygen species metabolism; negative regulation of ROS metabolic process
Parent terms: is a negative regulation of metabolic process; is a regulation of reactive oxygen species metabolic process
Regulates: negatively regulates reactive oxygen species metabolic process
Child terms with annotated genes: negative regulation of hydrogen peroxide metabolic process (1); negative regulation of superoxide anion generation (1); negative regulation of reactive oxygen species biosynthetic process (8)
Aspect: biological process
Evidence codes: IEA electronic annotation

Genes annotated directly: involved in, IEA (11):
- MAP3K7 (mitogen-activated protein kinase kinase kinase 7)
- PINK1 (PTEN induced kinase 1)
- PLIN5 (perilipin 5)
- MMP3 (matrix metallopeptidase 3)
- SIRT5 (sirtuin 5)
- PRKN (parkin RBR E3 ubiquitin protein ligase)
- SIRT2 (sirtuin 2)
- VDAC1 (voltage dependent anion channel 1)
- MYCN (MYCN proto-oncogene, bHLH transcription factor)
- PAX2 (paired box 2)
- BRCA1 (BRCA1 DNA repair associated)

Further genes annotated to more specific terms (10):
ABCD1, ABCD2, COXFA4L2, HDAC6, HIF1A, INS, PAGE4, PARK7, PON3, RHOA
